# aids

Organism: Homo sapiens
Source: Enrichr library OMIM Expanded
Set type: genes associated with a disease
Resource: http://www.omim.org/downloads

Genes (84):
- ADCY1 (adenylate cyclase 1)
- ADCY2 (adenylate cyclase 2)
- ADCY5 (adenylate cyclase 5)
- ADORA2A (adenosine A2a receptor)
- ADRB2 (adrenoceptor beta 2)
- AHR (aryl hydrocarbon receptor)
- AIP (AHR interacting HSP90 co-chaperone)
- AKAP13 (A-kinase anchoring protein 13)
- APC (APC regulator of Wnt signaling pathway)
- ARHGEF4 (Rho guanine nucleotide exchange factor 4)
- ARNT (aryl hydrocarbon receptor nuclear translocator)
- AXIN2 (axin 2)
- BUB1 (BUB1 mitotic checkpoint serine/threonine kinase)
- CAV1 (caveolin 1)
- CAV3 (caveolin 3)
- CCND1 (cyclin D1)
- CDK1 (cyclin dependent kinase 1)
- CDX2 (caudal type homeobox 2)
- CEBPA (CCAAT enhancer binding protein alpha)
- CGA (glycoprotein hormones, alpha polypeptide)
- CREB1 (cAMP responsive element binding protein 1)
- CREBBP (CREB binding lysine acetyltransferase)
- CRHR1 (corticotropin releasing hormone receptor 1)
- CSNK2A1 (casein kinase 2 alpha 1)
- CSNK2A2 (casein kinase 2 alpha 2)
- CTBP1 (C-terminal binding protein 1)
- CTNNB1 (catenin beta 1)
- CX3CR1 (C-X3-C motif chemokine receptor 1)
- CXCL12 (C-X-C motif chemokine ligand 12)
- CXCR1 (C-X-C motif chemokine receptor 1)
- CXCR2 (C-X-C motif chemokine receptor 2)
- DRD1 (dopamine receptor D1)
- DRD2 (dopamine receptor D2)
- EGFR (epidermal growth factor receptor)
- EP300 (EP300 lysine acetyltransferase)
- FOS (Fos proto-oncogene, AP-1 transcription factor subunit)
- FUS (FUS DNA/RNA binding protein)
- GIPC1 (GIPC PDZ domain containing family member 1)
- GNAI2 (G protein subunit alpha i2)
- GNAQ (G protein subunit alpha q)
- GNAS (GNAS complex locus)
- GTF2B (general transcription factor IIB)
- HDAC2 (histone deacetylase 2)
- HMGA2 (high mobility group AT-hook 2)
- HNF1A (HNF1 homeobox A)
- HNF1B (HNF1 homeobox B)
- HNF4A (hepatocyte nuclear factor 4 alpha)
- HSP90AA1 (heat shock protein 90 alpha family class A member 1)
- IFNG (interferon gamma)
- IGF1R (insulin like growth factor 1 receptor)
- IL4R (interleukin 4 receptor)
- IQGAP1 (IQ motif containing GTPase activating protein 1)
- JAK1 (Janus kinase 1)
- JAK2 (Janus kinase 2)
- KIR3DL1 (killer cell immunoglobulin like receptor, three Ig domains and long cytoplasmic tail 1)
- KPNA2 (karyopherin subunit alpha 2)
- LHB (luteinizing hormone subunit beta)
- LHCGR (luteinizing hormone/choriogonadotropin receptor)
- MEN1 (menin 1)
- NCOR2 (nuclear receptor corepressor 2)
- NFKB1 (nuclear factor kappa B subunit 1)
- NHERF1 (NHERF family PDZ scaffold protein 1)
- NR2F1 (nuclear receptor subfamily 2 group F member 1)
- OPRD1 (opioid receptor delta 1)
- PIK3R1 (phosphoinositide-3-kinase regulatory subunit 1)
- PLAG1 (PLAG1 zinc finger)
- POU2F1 (POU class 2 homeobox 1)
- PPARA (peroxisome proliferator activated receptor alpha)
- PPP2CA (protein phosphatase 2 catalytic subunit alpha)
- PRKACA (protein kinase cAMP-activated catalytic subunit alpha)
- PTGIR (prostaglandin I2 receptor)
- PTK2 (protein tyrosine kinase 2)
- PTPN13 (protein tyrosine phosphatase non-receptor type 13)
- PTPRK (protein tyrosine phosphatase receptor type K)
- PTPRU (protein tyrosine phosphatase receptor type U)
- RELA (RELA proto-oncogene, NF-kB subunit)
- RGS18 (regulator of G protein signaling 18)
- SMAD1 (SMAD family member 1)
- STAT3 (signal transducer and activator of transcription 3)
- TFAP2A (transcription factor AP-2 alpha)
- THRA (thyroid hormone receptor alpha)
- TSHB (thyroid stimulating hormone subunit beta)
- TSHR (thyroid stimulating hormone receptor)
- VIPR1 (vasoactive intestinal peptide receptor 1)
